Organism: Sus scrofa
Source: Gene Ontology annotations
Aspect: biological process
Evidence codes: IEA electronic annotation

Genes annotated directly (3):
- FGF22 (fibroblast growth factor 22): involved in, IEA
- NRXN3 (neurexin 3): involved in, IEA
- PTPRD (protein tyrosine phosphatase receptor type D): involved in, IEA

Further genes annotated to more specific terms (196):
ADORA2A, AGRN, ANXA9, APBA1, APBA2, APBA3, BEGAIN, BEST1, C1QL1, C1QL2, C1QL3, C1QL4, CACNA1E, CADM1, CADPS, CADPS2, CBLN2, CBLN4, CEP89, CHAT, CHRM1, CHRM2, CHRM3, CHRM4, CHRM5,
CHRNA1, CHRNA10, CHRNA2, CHRNA3, CHRNA4, CHRNA5, CHRNA6, CHRNA7, CHRNA9, CHRNB1, CHRNB2, CHRNB3, CHRND, CHRNG, CNIH3, CNR1, CNR2, CPLX1, CPLX2, CPLX3, CPLX4, CRH, CRHBP, DAGLA, DLG1,
DLG2, DLG3, DLG4, DOC2A, DOC2B, DOC2G, DRD1, DRD2, DRD3, DRD4, DRD5, EFR3A, ELFN1, ELFN2, F2R, FCHSD1, FCHSD2, GABRA1, GABRA3, GABRA4, GABRA5, GABRA6, GABRB1, GABRB2, GABRB3,
GABRE, GABRG1, GABRG3, GABRP, GABRQ, GABRR1, GABRR2, GABRR3, GLRA1, GLRA2, GLRA3, GLRB, GRIA1, GRIA3, GRIA4, GRID1, GRID2, GRIK2, GRIK3, GRIK5, GRIN2A, GRIN2B, GRIN2C, GRIN2D, GRIN3A,
GRIN3B, HAPLN4, HRH2, HRH3, HTR1B, HTR1D, HTR1E, HTR1F, HTR2A, HTR2B, HTR2C, HTR4, HTR6, HTR7, IGSF21, IL1RAP, IL1RAPL1, INSYN1, LIN7A, LIN7B, LIN7C, LOC100154782, LOC100512810, LOC100525376, LRRK2,
MPP2, NAPA, NAPB, NLGN3, NOTCH1, NPAS4, NPFF, NPR2, NPY5R, NR3C1, NTRK2, OPRL1, OTOF, P2RX1, P2RX2, P2RX3, P2RX4, P2RX5, P2RX6, P2RX7, PDZD11, PLAT, PMCH, PNOC, PRKCG,
PRRT2, PVALB, RAB3A, RIC3, RIMS1, RIMS3, RPH3A, SLC17A6, SLC17A7, SLC17A8, SLC18A3, SLC6A2, SLC6A5, SNAP23, SNAP25, SNAP29, SNAPIN, SNCA, SNCG, SPG11, STX11, STX2, STXBP1, STXBP2, STXBP3,
SV2A, SV2B, SV2C, SYN1, SYN2, SYN3, SYT1, SYT10, SYT13, SYT2, SYT3, SYT4, SYT5, SYT8, SYT9, TENM2, TH, UNC13A, UNC13B, UNC13C, VPS54

GO term: trans-synaptic signaling
Cell-cell signaling in either direction across the synaptic cleft.
Identifier: GO:0099537
Parent terms: is a synaptic signaling
Child terms with annotated genes: anterograde trans-synaptic signaling (180); retrograde trans-synaptic signaling (4); trans-synaptic signaling by BDNF (2); trans-synaptic signaling by lipid (4); trans-synaptic signaling by trans-synaptic complex (8); trans-synaptic signaling, modulating synaptic transmission (13)
